Compound: γ-Secretase modulator 4
Species: Homo sapiens
Database: Probes & Drugs

Targets (11):
- APH1A (aph-1A gamma-secretase subunit): cellular pActivity 7.85
- APH1B (aph-1B gamma-secretase subunit): cellular pActivity 7.85
- CYP2C19 (cytochrome P450 family 2 subfamily C member 19): biochemical pActivity 5.08
- CYP2C8 (cytochrome P450 family 2 subfamily C member 8): biochemical pActivity 5.89
- CYP2C9 (cytochrome P450 family 2 subfamily C member 9): biochemical pActivity 5.23
- CYP2D6 (cytochrome P450 family 2 subfamily D member 6 (gene/pseudogene)): biochemical pActivity 5.01
- KCNH2 (potassium voltage-gated channel subfamily H member 2): biochemical pActivity 5.28
- NCSTN (nicastrin): cellular pActivity 7.85
- PSEN1 (presenilin 1): cellular pActivity 7.85
- PSEN2 (presenilin 2): cellular pActivity 7.85
- PSENEN (presenilin enhancer, gamma-secretase subunit): cellular pActivity 7.85
